Organism: Homo sapiens
Source: Probes & Drugs

Targets (4):
- ALDH1A1 (aldehyde dehydrogenase 1 family member A1): biochemical pActivity 4.42
- HPGD (15-hydroxyprostaglandin dehydrogenase): biochemical pActivity 4.55
- KDM4E (lysine demethylase 4E): biochemical pActivity 4.47
- HSD17B10 (hydroxysteroid 17-beta dehydrogenase 10): biochemical pActivity 4.4

Compound: PD230099
